Organism: Sus scrofa
Source: Gene Ontology annotations
Aspect: biological process
Evidence codes: IBA biological aspect of ancestor

Genes annotated directly (1):
- AKR7A2 (aldo-keto reductase family 7 member A2): involved in, IBA

GO term: toxin catabolic process
The chemical reactions and pathways resulting in the breakdown of toxin, a poisonous compound (typically a protein) that is produced by cells or organisms and that can cause disease when introduced into the body or tissues of an organism.
Identifier: GO:0009407
Synonyms: toxin breakdown; toxin catabolism; toxin degradation
Parent terms: is a catabolic process; is a toxin metabolic process; is a detoxification
